# Microphthalmia, Cataracts, and Iris Abnormalities

Organism: Rattus norvegicus
Source: Rat Genome Database disease ontology annotations
Evidence codes: ISO sequence orthology

Genes annotated directly (2):
- Vsx2 (visual system homeobox 2): ISO from ClinVar PMID:25741868
- Smad4 (SMAD family member 4): ISO PMID:20735985

Identifier: DOID:9003342
Parent terms: is a microphthalmia; is a coloboma; is a cataract
